Compound: Tyrphostin AG 1296
Species: Homo sapiens
Database: DSigDB
Evidence: PubChem bioassay activity

Targets (3):
- JAK2 (Janus kinase 2): irf1 Inhibition [HEL cells] (IC50) 0.69 uM
- SMN2 (survival of motor neuron 2, centromeric): Potency 15.8489 uM; Potency 28.1838 uM
- TDP1 (tyrosyl-DNA phosphodiesterase 1): Potency 20.5962 uM; Potency 25.1189 uM; Potency 35.4813 uM
